Organism: Homo sapiens
Source: Harmonizome dataset DisGeNET Gene-Disease Associations
Set type: disease
Association: gene-disease associations curated from genetic association studies
Measurement: genetic association by data aggregation from genome-wide association and other genetic association studies

Genes (57):
- CNDP2 (carnosine dipeptidase 2)
- GAS6 (growth arrest specific 6)
- LRG1 (leucine rich alpha-2-glycoprotein 1)
- MDK (midkine)
- CDKN1A (cyclin dependent kinase inhibitor 1A)
- ELMO1 (engulfment and cell motility 1)
- SLC2A1 (solute carrier family 2 member 1)
- TGFBR2 (transforming growth factor beta receptor 2)
- CD59 (CD59 molecule (CD59 blood group))
- SERPINE1 (serpin family E member 1)
- ANGPTL2 (angiopoietin like 2)
- TINAG (tubulointerstitial nephritis antigen)
- CCR2 (C-C motif chemokine receptor 2)
- TXNIP (thioredoxin interacting protein)
- CCL2 (C-C motif chemokine ligand 2)
- PPARG (peroxisome proliferator activated receptor gamma)
- CNDP1 (carnosine dipeptidase 1)
- MFN2 (mitofusin 2)
- IGF1 (insulin like growth factor 1)
- INS (insulin)
- APOL1 (apolipoprotein L1)
- MFAP1 (microfibril associated protein 1)
- FN1 (fibronectin 1)
- ALB (albumin)
- ANGPT1 (angiopoietin 1)
- TNFAIP1 (TNF alpha induced protein 1)
- KDR (kinase insert domain receptor)
- LEPR (leptin receptor)
- ADIPOQ (adiponectin, C1Q and collagen domain containing)
- AOC3 (amine oxidase copper containing 3)
- NFE2L2 (NFE2 like bZIP transcription factor 2)
- PRKCE (protein kinase C epsilon)
- TGFBI (transforming growth factor beta induced)
- ACE (angiotensin I converting enzyme)
- COL4A1 (collagen type IV alpha 1 chain)
- TGFB1 (transforming growth factor beta 1)
- PON1 (paraoxonase 1)
- CD36 (CD36 molecule (CD36 blood group))
- DGKH (diacylglycerol kinase eta)
- SOD2 (superoxide dismutase 2)
- VDAC1 (voltage dependent anion channel 1)
- AXL (AXL receptor tyrosine kinase)
- SLC29A2 (solute carrier family 29 member 2)
- ACE2 (angiotensin converting enzyme 2)
- AGT (angiotensinogen)
- RAPGEF5 (Rap guanine nucleotide exchange factor 5)
- RELA (RELA proto-oncogene, NF-kB subunit)
- FABP4 (fatty acid binding protein 4)
- PDK1 (pyruvate dehydrogenase kinase 1)
- ALPK1 (alpha kinase 1)
- VDAC2 (voltage dependent anion channel 2)
- VEGFA (vascular endothelial growth factor A)
- APRT (adenine phosphoribosyltransferase)
- SIRT1 (sirtuin 1)
- KLK1 (kallikrein 1)
- REN (renin)
- NOS3 (nitric oxide synthase 3)

Gene set: Nodular Glomerulosclerosis
Link: https://www.disgenet.org/browser/0/1/0/C0017667
